embryonic/larval Malpighian tubule
Drosophila melanogaster, FlyBase phenotype annotations (phenotypic class, or the anatomical structure affected)

Malpighian tubule of the embryo/larva. The larval tubule is very similar to that of the adult, except that the initial segment of the anterior tubule is bigger in the larva.

Identifier: FBbt:00001896
Synonyms: larval Malpighian tubule
Parent terms: is a Malpighian tubule; part of larval excretory system
Child terms with annotated genes: embryonic/larval posterior Malpighian tubule (1); embryonic/larval anterior Malpighian tubule (3); embryonic/larval Malpighian tubule segment (1); embryonic/larval specialized Malpighian tubule cell (1)

Genes whose perturbation gives this phenotype (8):
- Vha68-2 (Vacuolar H[+] ATPase 68 kDa subunit 2): Vha68-2<unspecified> PMID:9050231
- w (white): w<pch>
- mbc (myoblast city): mbc<C1> PMID:16169193
- ecd (ecdysoneless): ecd<1> (heat sensitive) PMID:25476260
- hth (homothorax): hth<64-1> (embryonic stage) PMID:23821438
- Kr (Kruppel): Kr<29> PMID:2565277; Kr<9> PMID:2565277; Kr<1> PMID:2565277; 1 more
- Gadd45 (Growth arrest and DNA damage-inducible 45): Gadd45<F17> (larval stage) PMID:33913484
- exd (extradenticle): exd<1> (embryonic stage) PMID:23821438

Further genes annotated to more specific terms (1):
- Trpm (Transient receptor potential cation channel, subfamily M)
